Organism: Homo sapiens
Source: Enrichr library BioPlex 2017
Set type: proteins that physically interact with the named protein or belong to its complex
Resource: http://bioplex.hms.harvard.edu/

Genes (12):
SSRP1, CSNK1G2, GINS1, CLSPN, GINS2, TIPIN, GTF2E2, GINS4, MCM7, H2BC1, H2AX, TIMELESS

Gene set: GINS3
